Organism: Homo sapiens
Source: Human Phenotype Ontology gene annotations

Genes with this phenotype in their diseases (2):
- SLC19A1 (solute carrier family 19 member 1): megaloblastic anemia, folate-responsive (OMIM:601775, 1/1)
- SLC46A1 (solute carrier family 46 member 1): hereditary folate malabsorption (OMIM:229050, 2/2)

Phenotype: Folate-responsive megaloblastic anemia
A type of megaloblastic anemia (i.e., anemia characterized by the presence of erythroblasts that are larger than normal) that improves upon the administration of folate.
Identifier: HP:0004851
Synonyms: Folate-responsive megaloblastic anaemia
Parent terms: is a Megaloblastic anemia
